Organism: Mus musculus
Source: miEAA, NPInter mature

microRNAs (5):
- mmu-miR-582-5p
- mmu-miR-342-3p
- mmu-miR-329-3p
- mmu-miR-129-2-3p
- mmu-miR-139-5p

microRNA set: AC140327.1
